Organism: Drosophila melanogaster
Source: Gene Ontology annotations
Aspect: biological process
Evidence codes: IMP mutant phenotype

Genes annotated directly (3):
- Gr66a (Gustatory receptor 66a): involved in, IMP PMID:26568264
- Gr98b (Gustatory receptor 98b): involved in, IMP PMID:26568264
- Gr8a (Gustatory receptor 8a): involved in, IMP PMID:26568264

GO term: response to L-canavanine
Any process that results in a change in state or activity of a cell or an organism (in terms of movement, secretion, enzyme production, gene expression, etc.) as a result of a L-canavanine stimulus.
Identifier: GO:1901354
Parent terms: is a response to amino acid; is a response to nitrogen compound; is a response to oxygen-containing compound
